Organism: Homo sapiens
Source: Enrichr library Rare Diseases GeneRIF ARCHS4 Predictions
Set type: genes associated with a disease
Resource: https://www.ncbi.nlm.nih.gov/gene/about-generif

Genes (200):
HTT MINK1 ZSWIM8 RAB35 CTSZ IRAK1 SUPT6H PLEKHM2 NUMA1 AFF4 RRBP1 PICALM PTPRJ PPP6R1 ACTN4 CSNK1G2 HLA-DQB1 HLA-DPB1 KDM5C DIDO1 UNC93B1 TET3 RNF169 TYK2 DPP7
TLN1 SDF4 CUX1 ARHGEF2 PHRF1 ATXN1L IRF5 KMT2D GNS IGF2R PNPLA6 ARHGEF11 IL13RA1 USP24 FURIN SMCR8 MOGS DNM2 MAP3K11 RAB5C MICAL2 STAT6 TEP1 MYO1D SEPTIN9
PACSIN2 SCAMP2 TRIP12 PRKCD PDPK1 TMEM63B KHNYN CMTR1 CANT1 MED13L FOSL2 GRINA AHNAK DOT1L MFSD6 NOTCH2 NCOR2 HEXB PFKL CHPF2 TRAPPC9 WDFY4 TMEM164 HDLBP ELF4
AP1B1 KDM2A TBC1D2 UBR4 PCNX3 ZNF646 DOCK2 MYH9 BRD2 KLF16 ARFGEF2 ZNRF2 TNFSF13 MBD2 SLC4A2 FAM53B TMBIM1 WASHC2C PLCB3 WDR1 TAOK2 EIF4G1 RPTOR STK40 SART1
ESYT2 ETS2 SYK ZNF592 LEMD2 BLTP2 EP300 SEC16A RREB1 UBE2Z ESRRA MYO9B HUWE1 GRN FBRS TNIP1 RAI1 PTPN1 CREG1 PARP4 HLA-DMB LAMP1 TPCN1 RP11-958N24.1 TACC1
KLF13 AP5B1 ARAP1 MYO1E CLPTM1 ZDHHC5 OGDH KIAA2013 MGAT4B MAN2B1 SBF1 TRIO USP19 WDTC1 GAK INPPL1 AP5Z1 ANXA11 MGAT5 MED13 MVP SMG5 TMEM127 AKT1 MGAT1
MAPKAPK2 TRRAP VAC14 REXO1 RAPGEF1 PDXK UGGT1 CD74 SRCAP TGOLN2 NUFIP2 GUCD1 ZNF710 PSAP FLII MAF1 TBC1D2B TBC1D9B SBNO2 LRP10 CAST PLXNB2 TMEM131 EHBP1L1 OGFR
RALY MAP3K5 TICAM1 SYNGR2 EMILIN2 MARK2 TTC7A GTF3C1 TRAF3 ABCC1 SZRD1 SLC38A10 C6orf47 PPP1R9B IRF2BP1 SIPA1L3 ZC3H7B AFF1 UPF1 USP12 NOP9 NUCB1 WDR81 AMBRA1 TRAPPC10

Set: Wolfram syndrome
